Gene set: SEPT8
Species: Homo sapiens
Database: Harmonizome dataset NURSA Protein-Protein Interactions
Description: septin 8. This gene is a member of the septin family of nucleotide binding proteins, originally described in yeast as cell division cycle regulatory proteins. Septins are highly conserved in yeast, Drosophila, and mouse, and appear to regulate cytoskeletal organization. Disruption of septin function disturbs cytokinesis and results in large multinucleate or polyploid cells. Multiple alternatively spliced transcript variants encoding different isoforms have been found for this gene. [provided by RefSeq, Jul 2014] (NCBI Entrez Gene Database, 23176)
Link: http://www.ncbi.nlm.nih.gov/gene/23176
Set type: interacting protein
Association: protein-protein associations by co-occurrence of proteins in complexes recovered using IP-MS
Measurement: protein complex by immuno-precipitation followed by mass spectrometry

Genes (3):
SEPTIN10, SEPTIN6, SEPTIN7
